Tumour inflammation
Homo sapiens, DisGeNET, all sources

UMLS: C4324298
Class: Disease or Syndrome

Score below 0.1, mostly text-mined (24):
IL6, STAT3, ADAR, ADRB3, CD36, FAT1, HIF1A, IFNG, CXCR2, LAMA5, NFATC2, PIK3CG, PRKAA1, PRKAA2, EIF2AK2, RAP1A, SATB1, CCL4, SELE, STAT1, MAPKAPK2, IFIH1, MIR451A, PERCC1
